congenital sialidosis type 2
Homo sapiens, GenCC gene-disease validity submissions

Identifier: MONDO:0019682

Genes (1):
- NEU1 (neuraminidase 1): supportive (autosomal recessive, Orphanet) PMID:14695530 PMID:19568825
